Gene set: Petit Mal Status
Species: Homo sapiens
Database: Harmonizome dataset DisGeNET Gene-Disease Associations
Link: https://www.disgenet.org/browser/0/1/0/C0270823
Set type: disease
Association: gene-disease associations curated from genetic association studies
Measurement: genetic association by data aggregation from genome-wide association and other genetic association studies

Genes (78):
- NGF (nerve growth factor)
- HSPB1 (heat shock protein family B (small) member 1)
- GDNF (glial cell derived neurotrophic factor)
- NTRK3 (neurotrophic receptor tyrosine kinase 3)
- SLC8A1 (solute carrier family 8 member A1)
- EPO (erythropoietin)
- NOS1 (nitric oxide synthase 1)
- EIF2AK3 (eukaryotic translation initiation factor 2 alpha kinase 3)
- JUNB (JunB proto-oncogene, AP-1 transcription factor subunit)
- CASP8 (caspase 8)
- ABCB1 (ATP binding cassette subfamily B member 1)
- FLT3 (fms related receptor tyrosine kinase 3)
- CNR1 (cannabinoid receptor 1)
- PTK2B (protein tyrosine kinase 2 beta)
- PNPO (pyridoxamine 5'-phosphate oxidase)
- CCR2 (C-C motif chemokine receptor 2)
- SSTR5 (somatostatin receptor 5)
- MEF2C (myocyte enhancer factor 2C)
- CAT (catalase)
- GRM1 (glutamate metabotropic receptor 1)
- CCR7 (C-C motif chemokine receptor 7)
- AQP4 (aquaporin 4)
- CD40 (CD40 molecule)
- SCN8A (sodium voltage-gated channel alpha subunit 8)
- CCL2 (C-C motif chemokine ligand 2)
- BRCA1 (BRCA1 DNA repair associated)
- NTF3 (neurotrophin 3)
- KCNK5 (potassium two pore domain channel subfamily K member 5)
- KCNMA1 (potassium calcium-activated channel subfamily M alpha 1)
- CASP3 (caspase 3)
- ABCC2 (ATP binding cassette subfamily C member 2)
- RET (ret proto-oncogene)
- CRH (corticotropin releasing hormone)
- JUND (JunD proto-oncogene, AP-1 transcription factor subunit)
- IDH1 (isocitrate dehydrogenase (NADP(+)) 1)
- SNTA1 (syntrophin alpha 1)
- BDNF (brain derived neurotrophic factor)
- CD33 (CD33 molecule)
- CCR10 (C-C motif chemokine receptor 10)
- ATP2A2 (ATPase sarcoplasmic/endoplasmic reticulum Ca2+ transporting 2)
- LAMP2 (lysosome associated membrane protein 2)
- CDH2 (cadherin 2)
- GATA3 (GATA binding protein 3)
- NTRK2 (neurotrophic receptor tyrosine kinase 2)
- PTGS2 (prostaglandin-endoperoxide synthase 2)
- SRC (SRC proto-oncogene, non-receptor tyrosine kinase)
- SSTR4 (somatostatin receptor 4)
- PDXK (pyridoxal kinase)
- SSTR3 (somatostatin receptor 3)
- DMD (dystrophin)
- ANPEP (alanyl aminopeptidase, membrane)
- IL1RN (interleukin 1 receptor antagonist)
- FUT2 (fucosyltransferase 2 (H blood group))
- SSTR2 (somatostatin receptor 2)
- GRM5 (glutamate metabotropic receptor 5)
- FOS (Fos proto-oncogene, AP-1 transcription factor subunit)
- CCL3 (C-C motif chemokine ligand 3)
- GRIA2 (glutamate ionotropic receptor AMPA type subunit 2)
- CCR3 (C-C motif chemokine receptor 3)
- JUN (Jun proto-oncogene, AP-1 transcription factor subunit)
- IGFBP7 (insulin like growth factor binding protein 7)
- BECN1 (beclin 1)
- GAP43 (growth associated protein 43)
- SSTR1 (somatostatin receptor 1)
- NOTCH1 (notch receptor 1)
- CCR9 (C-C motif chemokine receptor 9)
- TNF (tumor necrosis factor)
- EIF2AK2 (eukaryotic translation initiation factor 2 alpha kinase 2)
- EIF2S1 (eukaryotic translation initiation factor 2 subunit alpha)
- SLC12A5 (solute carrier family 12 member 5)
- CASP1 (caspase 1)
- SLC8A3 (solute carrier family 8 member A3)
- VEGFA (vascular endothelial growth factor A)
- ANK3 (ankyrin 3)
- UBE3A (ubiquitin protein ligase E3A)
- CCR8 (C-C motif chemokine receptor 8)
- HMOX1 (heme oxygenase 1)
- NOS2 (nitric oxide synthase 2)
